Organism: Mus musculus
Source: Enrichr library CellMarker 2024
Set type: marker genes of a cell type
Resource: http://bio-bigdata.hrbmu.edu.cn/CellMarker/

Genes (11):
- Spsb1 (splA/ryanodine receptor domain and SOCS box containing 1)
- Slc14a2 (solute carrier family 14 (urea transporter), member 2)
- Cd40 (CD40 antigen)
- Fga (fibrinogen alpha chain)
- Pla2g7 (phospholipase A2, group VII (platelet-activating factor acetylhydrolase, plasma))
- Nkain4 (Na+/K+ transporting ATPase interacting 4)
- Gmnn (geminin)
- Arid5a (AT-rich interaction domain 5A)
- Thbs1 (thrombospondin 1)
- Cxcl1 (C-X-C motif chemokine ligand 1)
- Enc1 (ectodermal-neural cortex 1)

Gene set: Long Descending Limb (Outer Medulla) Cell Kidney Mouse
